Organism: Pseudomonas aeruginosa PAO1
Source: Gene Ontology annotations
Aspect: biological process
Evidence codes: IBA biological aspect of ancestor; IDA direct assay; IEA electronic annotation

Genes annotated directly (1):
- lasA (protease LasA): involved in, IDA PMID:30227935

Genes annotated directly: involved in, IEA (5):
amiA amiB ampD ampDh2 ampDh3

Genes annotated directly: involved in, IBA (7):
mltB1 sltB1 PA1222 PA3992 PA3764 PA1171 PA2865

GO term: peptidoglycan catabolic process
The chemical reactions and pathways resulting in the breakdown of peptidoglycans, any of a class of glycoconjugates found in bacterial cell walls and consisting of long glycan strands of alternating residues of beta-(1,4) linked N-acetylglucosamine and N-acetylmuramic acid, cross-linked by short peptides.
Identifier: GO:0009253
Synonyms: murein catabolic process; murein catabolism; peptidoglycan breakdown; peptidoglycan catabolism; peptidoglycan degradation
Parent terms: is a peptidoglycan metabolic process; is a glycosaminoglycan catabolic process
